Organism: Homo sapiens
Source: Enrichr library GeDiPNet 2023
Set type: genes associated with a disease
Resource: http://gedipnet.bicnirrh.res.in/

Genes (12):
ATF7IP, BAP1, BCL10, DMRT1, ERCC1, ERCC4, FGFR3, ITGA4, KIT, KITLG, PCDH11X, STK11

Gene set: Malignant Neoplasm Of Testis
